Organism: Homo sapiens
Source: Harmonizome dataset Pathway Commons Protein-Protein Interactions
Set type: interacting protein
Association: protein-protein associations from low-throughput or high-throughput protein-protein interaction data
Measurement: association by data aggregation

Genes (39):
ORC3, ORC1, SUMO2, UBC, CDC6, CDKN1A, POLE, ATR, MCM5, MCM6, ATRIP, CDC45, DBF4, PRIM2, MCM7, FZR1, ORC5, MCM4, NRF1, CDK1, CCNA1, HMGA1, RB1, CDC7, CDK2,
POLA1, XRCC6, XRCC5, MCM2, ORC4, TERF2, CDKN1B, POLA2, CCNA2, APP, POLE2, ORC2, RPA1, PRIM1

Gene set: ORC6
origin recognition complex, subunit 6. The origin recognition complex (ORC) is a highly conserved six subunit protein complex essential for the initiation of the DNA replication in eukaryotic cells. Studies in yeast demonstrated that ORC binds specifically to origins of replication and serves as a platform for the assembly of additional initiation factors such as Cdc6 and Mcm proteins. The protein encoded by this gene is a subunit of the ORC complex. Gene silencing studies with small interfering RNA demonstrated that this protein plays an essential role in coordinating chromosome replication and segregation with cytokinesis. [provided by RefSeq, Oct 2010] (NCBI Entrez Gene Database, 23594)
Link: http://www.ncbi.nlm.nih.gov/gene/23594
